Transcription factor: ZNF28 (zinc finger protein 28)
Species: Homo sapiens
Database: ChEA3 tissue library, brain
Content: genes co-expressed with the factor in samples of this tissue

Co-expressed genes (300):
OR2L2, RP11-170L3.4, HNF4GP1, OR2T33, CDCA4P1, TRIM75, CTC-421K24.1, ANKRD10, AC004854.5, MTND4P21, OR2T32P, MTPAP, OR2T8, NUP88, SEC24A, SRSF6, SOX4, PDCL2, RRM1, ENAH, NUP107, THAP12P8, ARID2, RP11-277I20.3, MMS22L,
MRPS10P2, REV3L, RP1-27C22.1, GCSAML, ZSCAN5DP, TRIM59, RP11-107E21.1, TLK1, GLYATL1, MAPK1IP1L, CSNK1A1, ORC3, WEE1, AP002962.1, RP11-136H13.2, EYA3, AASS, KIF20B, LCLAT1, AL365202.1, TECRL, HTRA4, TNFRSF9, IQCF3, XRRA1,
SLFN12L, DPYSL2, HNRNPH1, ILF2, NHSL1, RDH16, AKR1B15, ERVW-1, THUMPD1, PTEN, LILRA1, RFTN2, ACSM2A, TIGD1, TOR1AIP2, ZNF404, ZNF286A, MCOLN3, RO60, HTN1, SLC5A1, CNOT9, RP1-76C18.1, TPH2, MPPED2,
NXNL2, PSMB5, LYL1, RP11-307A17.2, WTAP, ADH4, LRRC74B, CTB-14A14.2, GLYATL1P2, C6orf62, ENO1P4, TMEM236, RP11-460G11.2, PTBP2, AEBP2, CBX5, TEX56P, PDE6A, ALG10B, ZNF660, CYP4F8, CTCFL, AC012513.4, EFCAB3, EIF4E,
ESR2, ZNF430, TSPAN19, DCLRE1C, ZNF559, NHLRC3, OCLN, MDM4, CHD9, ASPM, CAPZA1, HSD17B2, HMGB1, RAP2C, RP11-484L7.2, GNRHR, CH17-39B16.1, ARHGAP15, UBA3, STON2, RP11-286N22.8, CFAP69, SRGAP2B, CLEC4E, BLM,
GADL1, LDHAL6CP, DERL2, RP11-157L3.11, RP11-113D6.10, ALPK1, NUSAP1, GSG1, CYP4F11, REDIC1, NFIA, STMN1, RP11-642E20.5, UBA6, GRPEL2, AMD1P4, PAFAH1B2, SLC47A1, PARP15, TCF12, ITGB8, MCOLN2, FNIP1, PLG, RESF1,
PSMD14, ZNF410, MRLN, CDK1, FAM111A, PRKD3, ACOXL, INSL6, GTF2IP7, ORC4, RP1-66H9.1, NPAT, ATP5F1AP10, RP11-74M13.4, ZNF284, ANKLE1, HAT1, ZNF969P, POTEC, ARL17B, IGDCC4, CSTL1, CLEC4C, GALR1, CTD-2554C21.2,
RP13-347D8.7, TMEM33, VTA1, TMEM41A, ANKRD45, SLC39A9, SLC30A2, LILRB4, ARF6, BEST3, CCL28, G6PC1, TMEM154, LY9, SRSF10, AKAP13, LSM12, SSBP2, CTBP2P8, RANBP17, DDX5, NIBAN3, IDH1, PAN3, DENND2C,
TASL, CYSLTR1, TMEM182, PRPF40A, DELEC1, DDIAS, SET, UHRF2, TXLNA, IYD, SAR1A, LINC02898, GUSBP2, CLEC17A, UGT2A1, UBTFL11, RP11-1070A24.1, SLC35F1, CCND2, RP11-153M7.3, RP11-300D11.3, CFAP107, EFHC1, PTPN7, KLHL28,
AC008072.1, LINC01347, TOB1, FMO5, FAM76A, SNX18P27, RP11-777B9.4, RPSA2, ANP32E, VSTM1, ABCB7, RP11-1H15.1, BNIP3P17, MDS2, RAD52, MAP1B, PRG3, NCAPG, CEACAMP9, OLA1P3, ZNF518B, SLC22A25, ZPBP2, SRSF3, SMC3,
NPIPA5, NECTIN4, TIA1, LRRC10, SCART1, CH17-333M13.1, CH17-264B6.4, RP11-767L7.1, FAM227A, POU5F2, ZNF562, ZNF7, NUP155, SPRY3, VRK1, RP11-572P18.1, ANAPC15, FANCD2, KLRD1, ZGRF1, CASP2, SLC34A2, IKZF3, RP11-749H20.3, MCTP2,
CHD1, RP11-381E24.4, HBP1, IL12RB1, C14orf119, SACK1F, PPP6R3, C1orf56, PTPRG, SNX29P2, TCAF2, CCDC200, RP11-44F14.1, ZNF638, CRACR2A, PATE4, KCNA7, RNF222, LRP2BP, GGT6, PIAS1, TGFBR1, SRGAP2C, ATG12P2, ZC3H11D
